Organism: Homo sapiens
Source: singleCellBase
Tissue: Eye

Markers, PMID 32439707 (1):
- DCN (decorin)

Cell type: Fibroblasts-like cells, Eye
Subtypes: Tm1 fibroblasts-like
Papers: Molecular taxonomy of Human ocular outflow tissues defined by single-cell transcriptomics
